microRNA set: TOGARAM2
Species: Homo sapiens
Database: miEAA, miRTarBase mature

microRNAs (46):
- hsa-miR-1179
- hsa-miR-1206
- hsa-miR-1250-3p
- hsa-miR-1252-3p
- hsa-miR-125b-2-3p
- hsa-miR-1272
- hsa-miR-135b-3p
- hsa-miR-141-5p
- hsa-miR-1470
- hsa-miR-153-5p
- hsa-miR-18a-3p
- hsa-miR-1913
- hsa-miR-296-5p
- hsa-miR-3065-3p
- hsa-miR-3121-5p
- hsa-miR-3144-3p
- hsa-miR-324-3p
- hsa-miR-335-5p
- hsa-miR-3646
- hsa-miR-3662
- hsa-miR-3674
- hsa-miR-3692-3p
- hsa-miR-4266
- hsa-miR-4428
- hsa-miR-4457
- hsa-miR-4469
- hsa-miR-4667-3p
- hsa-miR-4698
- hsa-miR-4727-5p
- hsa-miR-4802-3p
- hsa-miR-5001-3p
- hsa-miR-513b-5p
- hsa-miR-5189-3p
- hsa-miR-548az-5p
- hsa-miR-548n
- hsa-miR-548t-5p
- hsa-miR-621
- hsa-miR-6516-3p
- hsa-miR-6738-3p
- hsa-miR-6871-3p
- hsa-miR-6884-3p
- hsa-miR-6888-5p
- hsa-miR-7108-3p
- hsa-miR-7845-5p
- hsa-miR-8485
- hsa-miR-875-5p
